Relations of Homo sapiens BMP7 in curated interaction databases, through Pathway Commons

BMP7 interacts with A2M (BioGRID) [PMID 33961781]; ACTN4 (IntAct/BioGRID) [PMID 25416956]; ACVR1 (BioGRID/HPRD) [PMID 8006002, 18070108]; ACVR2A (BIND/BioGRID/HPRD) [PMID 9748228, 12667445, 18070108]; ACVR2B (BioGRID/HPRD) [PMID 9748228]; AMD1 (IntAct/BioGRID) [PMID 26186194, 28514442]; BEGAIN (IntAct/BioGRID) [PMID 32296183]; BMPR1A (BioGRID/HPRD) [PMID 7791754, 8006002, 18070108]; BMPR1B (BioGRID/HPRD) [PMID 8006002, 8605097, 18070108]; BMPR2 (DIP/BioGRID/HPRD) [PMID 7644468, 7791754]; BTBD1 (IntAct/BioGRID) [PMID 28514442, 33961781]; CANX (BioGRID) [PMID 35271311]; CCDC125 (IntAct/BioGRID) [PMID 32296183]; CCNDBP1 (IntAct) [PMID 31515488]; CEACAM8 (BioGRID) [PMID 33961781]; CHRDL2 (HPRD) [PMID 14660436]; CILK1 (BioGRID) [PMID 26186194, 33961781]; CNTNAP3B (BioGRID) [PMID 26186194]; CRIPTO (BioGRID) [PMID 28126904]; CYSRT1 (IntAct/BioGRID) [PMID 32296183]; DKKL1 (IntAct/BioGRID) [PMID 28514442, 33961781]; ENG (BioGRID/HPRD) [PMID 9872992]; FOXN2 (BioGRID) [PMID 30663414]; GDF11 (IntAct/BioGRID) [PMID 28514442]; GDF7 (HPRD) [PMID 12741987].
BMP7 interacts with GNB2 (IntAct/BioGRID) [PMID 28514442]; GPIHBP1 (BioGRID) [PMID 33961781]; GSTCD (BioGRID) [PMID 26186194, 33961781]; ISLR (BioGRID) [PMID 26186194]; KHDRBS2 (IntAct/BioGRID) [PMID 32296183]; KLHL22 (BioGRID) [PMID 33961781]; KRTAP1-3 (IntAct/BioGRID) [PMID 32296183]; KRTAP10-3 (BioGRID) [PMID 25416956]; KRTAP10-5 (IntAct/BioGRID) [PMID 25416956]; KRTAP10-7 (IntAct/BioGRID) [PMID 25416956]; KRTAP10-8 (IntAct/BioGRID) [PMID 25416956, 32296183]; KRTAP10-9 (IntAct/BioGRID) [PMID 32296183]; KRTAP12-3 (IntAct/BioGRID) [PMID 32296183]; KRTAP3-1 (IntAct/BioGRID) [PMID 32296183]; KRTAP5-9 (IntAct/BioGRID) [PMID 25416956, 32296183]; KRTAP9-8 (IntAct/BioGRID) [PMID 32296183]; LCN6 (BioGRID) [PMID 33961781]; MTUS2 (IntAct/BioGRID) [PMID 21516116, 25416956, 31515488]; NAAA (IntAct/BioGRID) [PMID 26186194, 28514442, 33961781]; NBPF19 (BioGRID) [PMID 32296183]; NCOA3 (HPRD) [PMID 7791754]; NOG (BIND/IntAct/BioGRID/HPRD) [PMID 8570652, 12478285]; NOTCH2NLA (IntAct/BioGRID) [PMID 25416956, 31515488, 32296183]; NOTCH2NLC (IntAct) [PMID 32296183]; NPTX1 (BioGRID) [PMID 26186194].
BMP7 interacts with OLFM2 (IntAct/BioGRID) [PMID 28514442, 33961781]; OLFM4 (IntAct/BioGRID) [PMID 26186194, 28514442, 33961781]; PDCD10 (IntAct/BioGRID) [PMID 28514442]; PDGFRA (BioGRID) [PMID 33961781]; PLAUR (BioGRID) [PMID 33961781]; PML (BioGRID) [PMID 30663414]; PPP2R5D (IntAct/BioGRID) [PMID 28514442]; PRG3 (BioGRID) [PMID 33961781]; PSCA (BioGRID) [PMID 33961781]; PTPRK (IntAct/BioGRID) [PMID 28514442]; SKP1 (BioGRID) [PMID 30663414]; SLAMF1 (IntAct/BioGRID) [PMID 28514442]; SMAD3 (BioGRID) [PMID 20093492]; SMURF1 (BioGRID) [PMID 30663414]; SOSTDC1 (BioGRID/HPRD) [PMID 15020244]; STK26 (IntAct/BioGRID) [PMID 28514442]; STUB1 (BioGRID) [PMID 30663414]; TAFAZZIN (IntAct/BioGRID) [PMID 26186194, 28514442, 33961781]; TRAC (IntAct/BioGRID) [PMID 26186194, 28514442]; TRAV20 (BioGRID) [PMID 33961781]; TRIM25 (BioGRID) [PMID 30663414]; TRIM27 (IntAct/BioGRID) [PMID 25416956, 31515488, 32296183]; TRIM28 (BioGRID) [PMID 30663414]; TRIM56 (BioGRID) [PMID 30663414]; UBE3C (BioGRID) [PMID 30663414].
BMP7 interacts with UBE4A (BioGRID) [PMID 30663414]; UBR1 (IntAct/BioGRID) [PMID 26186194, 28514442, 33961781]; UBR3 (BioGRID) [PMID 33961781]; VWA8 (IntAct/BioGRID) [PMID 26186194, 28514442, 33961781].